GO term: O-fucosylpeptide 3-beta-N-acetylglucosaminyltransferase activity
Species: Sus scrofa
Database: Gene Ontology annotations
Description: Catalysis of the transfer of a beta-D-GlcNAc residue from UDP-D-GlcNAc to the fucose residue of a fucosylated protein acceptor.
Identifier: GO:0033829
Parent terms: is a acetylglucosaminyltransferase activity
Aspect: molecular function
Evidence codes: IBA biological aspect of ancestor; IEA electronic annotation

Genes annotated directly (3):
- LFNG (LFNG O-fucosylpeptide 3-beta-N-acetylglucosaminyltransferase): enables, IEA; IBA
- MFNG (MFNG O-fucosylpeptide 3-beta-N-acetylglucosaminyltransferase): enables, IEA; IBA
- RFNG (RFNG O-fucosylpeptide 3-beta-N-acetylglucosaminyltransferase): enables, IEA; IBA
